# regulation of steroid biosynthetic process

Organism: Macaca mulatta
Source: Gene Ontology annotations
Aspect: biological process
Evidence codes: IBA biological aspect of ancestor; IEA electronic annotation

Any process that modulates the frequency, rate or extent of the chemical reactions and pathways resulting in the formation of steroids, compounds with a 1,2,cyclopentanoperhydrophenanthrene nucleus.

Genes annotated directly (2):
- ASAH1 (N-acylsphingosine amidohydrolase 1): involved in, IEA
- STAR (steroidogenic acute regulatory protein): involved in, IBA

Further genes annotated to more specific terms (51):
- SIRT1 (sirtuin 1)
- BMP5 (bone morphogenetic protein 5)
- SREBF2 (sterol regulatory element binding transcription factor 2)
- SNAI2 (snail family transcriptional repressor 2)
- PRKACA (protein kinase cAMP-activated catalytic subunit alpha)
- NR0B1 (nuclear receptor subfamily 0 group B member 1)
- WNT4 (Wnt family member 4)
- GGCX (gamma-glutamyl carboxylase)
- MARCHF6 (membrane associated ring-CH-type finger 6)
- NR1D1 (nuclear receptor subfamily 1 group D member 1)
- AQP8 (aquaporin 8)
- AKR1C1 (aldo-keto reductase family 1, member C1 (dihydrodiol dehydrogenase 1; 20-alpha (3-alpha)-hydroxysteroid dehydrogenase))
- EGR1 (early growth response 1)
- INSIG1 (insulin induced gene 1)
- GNAI1 (G protein subunit alpha i1)
- LOC699486 (liver carboxylesterase 1)
- REST (RE1 silencing transcription factor)
- FGF19 (fibroblast growth factor 19)
- DKK3 (dickkopf WNT signaling pathway inhibitor 3)
- CLCN2 (chloride voltage-gated channel 2)
- FGF1 (fibroblast growth factor 1)
- BMP6 (bone morphogenetic protein 6)
- ERLIN2 (ER lipid raft associated 2)
- CREB1 (cAMP responsive element binding protein 1)
- ABCG4 (ATP binding cassette subfamily G member 4)
- BGLAP (bone gamma-carboxyglutamate protein)
- PAQR3 (progestin and adipoQ receptor family member 3)
- SNAI1 (snail family transcriptional repressor 1)
- GPR146 (G protein-coupled receptor 146)
- FANCD2OS (FANCD2 opposite strand)
- CYP7A1 (cytochrome P450 family 7 subfamily A member 1)
- PROX1 (prospero homeobox 1)
- PLPBP (pyridoxal phosphate binding protein)
- LOC711440 (aldo-keto reductase family 1 member C3)
- ABCG1 (ATP binding cassette subfamily G member 1)
- CGA (glycoprotein hormones, alpha polypeptide)
- LPCAT3 (lysophosphatidylcholine acyltransferase 3)
- STARD4 (StAR related lipid transfer domain containing 4)
- SCAP (SREBF chaperone)
- H6PD (hexose-6-phosphate dehydrogenase/glucose 1-dehydrogenase)
- IFNG (interferon gamma)
- MAPK1 (mitogen-activated protein kinase 1)
- FSHB (follicle stimulating hormone subunit beta)
- ZNF346 (zinc finger protein 346)
- DGKQ (diacylglycerol kinase theta)
- APOE (apolipoprotein E)
- NFKB1 (nuclear factor kappa B subunit 1)
- SREBF1 (sterol regulatory element binding transcription factor 1)
- BMP2 (bone morphogenetic protein 2)
- ERLIN1 (ER lipid raft associated 1)
- TNF (tumor necrosis factor)

Identifier: GO:0050810
Synonyms: regulation of steroid anabolism; regulation of steroid biosynthesis; regulation of steroid formation; regulation of steroid synthesis; regulation of steroidogenesis
Parent terms: is a regulation of steroid metabolic process; is a regulation of lipid biosynthetic process
Regulates: regulates steroid biosynthetic process
Child terms with annotated genes: positive regulation of steroid biosynthetic process (19); negative regulation of steroid biosynthetic process (19); regulation of vitamin D biosynthetic process (5); regulation of bile acid biosynthetic process (9); regulation of steroid hormone biosynthetic process (9); regulation of sterol biosynthetic process (19); regulation of progesterone biosynthetic process (2); regulation of testosterone biosynthetic process (7)
